Organism: Homo sapiens
Source: Probes & Drugs

Targets (21):
- FFP: biochemical pActivity 4.35
- HTR1B (5-hydroxytryptamine receptor 1B): agonist; biochemical pActivity 8.2; cellular pActivity 8.92
- CYP3A4 (cytochrome P450 family 3 subfamily A member 4): biochemical pActivity 4.4
- CYP1A2 (cytochrome P450 family 1 subfamily A member 2): biochemical pActivity 7.4
- KDM4E (lysine demethylase 4E): biochemical pActivity 4.6
- FTL (ferritin light chain): biochemical pActivity 4.57
- MEN1 (menin 1): biochemical pActivity 5.35
- NPSR1 (neuropeptide S receptor 1): biochemical pActivity 4.8
- HTR2A (5-hydroxytryptamine receptor 2A): cellular pActivity 6.58
- HTR1A (5-hydroxytryptamine receptor 1A): cellular pActivity 6.5
- LEF: biochemical pActivity 5.6
- KMT2A (lysine methyltransferase 2A): biochemical pActivity 5.35
- TP53 (tumor protein p53): biochemical pActivity 4.5
- MAPK1 (mitogen-activated protein kinase 1): biochemical pActivity 4.45
- MAPT (microtubule associated protein tau): biochemical pActivity 4.8
- HTR1D (5-hydroxytryptamine receptor 1D): cellular pActivity 7.48
- HTR2C (5-hydroxytryptamine receptor 2C): cellular pActivity 6.57
- RORC (RAR related orphan receptor C): biochemical pActivity 5.18
- CYP2C19 (cytochrome P450 family 2 subfamily C member 19): biochemical pActivity 5.0
- CYP2C9 (cytochrome P450 family 2 subfamily C member 9): biochemical pActivity 4.6
- CYP2D6 (cytochrome P450 family 2 subfamily D member 6 (gene/pseudogene)): biochemical pActivity 4.6

Compound: PD047537
